smooth muscle, large intestine
Homo sapiens, Human Reference Atlas ASCT+B tables

Located in: mesocolic coli; free coli; omental coli
Organ: large intestine

Gene markers (1):
- ACTA1 (actin alpha 1, skeletal muscle)

Protein markers (1):
ACTA1
